# MOMELOTINIB

Organism: Homo sapiens
Source: DGIdb

Targets (11):
- ACVR1 (activin A receptor type 1): inhibitor; GuideToPharmacology
- CSF3R (colony stimulating factor 3 receptor): JAX-CKB
- EGFR (epidermal growth factor receptor): inhibitor; TALC
- ERBB2 (erb-b2 receptor tyrosine kinase 2): inhibitor; TALC
- ERBB3 (erb-b2 receptor tyrosine kinase 3): inhibitor; TALC
- FLT3 (fms related receptor tyrosine kinase 3): JAX-CKB
- JAK1 (Janus kinase 1): inhibitor; ChEMBL, GuideToPharmacology
- JAK2 (Janus kinase 2): inhibitor; ChEMBL, GuideToPharmacology, JAX-CKB
- JAK3 (Janus kinase 3): inhibitor; GuideToPharmacology
- TYK2 (tyrosine kinase 2): inhibitor; GuideToPharmacology
- YES1 (YES proto-oncogene 1, Src family tyrosine kinase): DTC
